Disease: porencephaly-microcephaly-bilateral congenital cataract syndrome
Species: Homo sapiens
Database: GenCC gene-disease validity submissions
Identifier: MONDO:0013394

Genes (1):
- JAM3 (junctional adhesion molecule 3): strong (autosomal recessive, Labcorp Genetics (formerly Invitae)) PMID:1933825 PMID:21109224; supportive (autosomal recessive, Orphanet) PMID:21109224; strong (autosomal recessive, G2P) PMID:21109224 PMID:23255084; strong (autosomal recessive, PanelApp Australia) PMID:21109224 PMID:23255084
